Organism: Homo sapiens
Source: ChEA3 tissue library, liver
Content: genes co-expressed with the factor in samples of this tissue

Co-expressed genes (300):
SPINK2, RPL6P29, RPL15P4, CRYGD, IGLL1, AC254944.1, AC010731.6, CLEC9A, CTD-2287O16.1, CNTRL, RP11-525E9.1, RP11-34P1.2, TESPA1, RP11-262D11.2, FGF16, POU4F3, KCNQ5, GAPT, VPREB1, SPATA45, FLT3, MTND2P5, BCL11A, GCNT2P1, RP11-615I2.3,
AFF2, RP11-325O24.5, ARHGEF6, ATP8B4, CTD-2576D5.2, OR2L8, RP11-561N12.1, NRIP1, H1-1, ETV6, LTV1P1, SETP11, RP11-757O6.7, RP4-607J2.1, RPS3AP30, OR10G7, OR2L3, BEND4, AP000662.9, CD34, OR13C2, MRPS31P2, RP11-343H5.4, RP11-655M14.4, PRSS57,
HTR1F, LYLDT1, RP11-398A8.1, AC092638.2, RP11-218C23.1, CTAGE1, RP11-956A19.1, RNFT1P3, RPS15AP3, HNRNPA1P1, RP11-736I10.2, RP5-908D6.1, BNIP3P22, KB-1517D11.2, NKAIN2, RP11-113C12.8, SELL, KYNUP2, RP11-62J1.3, RP11-686D22.2, RPL7P54, PRAMEF30P, MAGEA7P, RPSAP7, RP11-15J23.1,
RPS3AP12, OGFOD1P1, MAGEB3, RP11-59H1.1, AC008984.6, RPS3AP43, MRPS16P2, ELOCP32, OR4A40P, RP11-35D5.4, RPEP3, C10orf120, AC005740.4, RP11-40H19.1, SPATA31D4, GS1-466O4.3, RP11-192B18.1, AC062016.3, OR4K3, OR4C10P, RP11-183K14.1, TRBV22-1, SQSTM1P1, CLPTM1LP1, PHKG1P4,
TRBV7-1, NXT1P1, ENSAP3, OR4C45, RP11-252C24.2, RP11-305A4.5, VN1R17P, NUP58P1, CTD-2062O1.1, LL22NC03-23C6.12, OR52R1, OR4A50P, RP11-780M14.1, RP1-8B22.2, CTD-2325K12.1, KRTAP19-4, SPATA31D3, OR10K2, RP11-138H8.4, RP11-90P16.2, FRG2MP, OR4C48P, RP5-884C9.3, RP11-617O8.1, CST9LP1,
CTC-499B15.1, CTD-2525I3.8, CYCSP44, NDUFA12P1, IFNWP5, PIGPP3, SPO11, ELOCP3, CTC-432M15.3, EEF1B2P8, RFC5P1, RANP5, OR10G8, RP1-199H16.6, OR5J1P, LL22NC03-24A12.8, PGAM1P13, DPRXP7, SNRPCP2, OR5H8, AWAT2, NDUFS5P3, AC018865.5, RPL31P47, OR2A25,
UQCRC2P1, OR52P2P, DPPA5P2, RP11-68L18.2, RP11-781E19.1, GRXCR2, ZNF736P1Y, ATF1P1, AC018880.1, SSX14P, ELAVL4, NRBF2P3, AC018634.9, RP11-366M4.19, TRAV24, SETP8, CTD-2370N5.3, ACTR3P3, HMGB1P28, RP1-21P18.1, RP4-680D5.4, OR2D2, AC006499.2, TOMM22P6, RPS7P7,
AC007394.3, COX6CP11, PRL, CCDC171, OR10G3, RP3-340B19.2, CASP2, CTC-523E23.10, Z95114.7, EIF4A1P8, RP11-329N22.2, RNASE8, TEDDM2P, RP11-489M13.1, RP11-19N8.6, RP11-386B1.1, SNURFL, RPS10P21, AHCYP4, RP11-580J4.1, IGKV1D-43, CTD-2324A24.2, RP11-521P1.1, KRTAP8-1, KRT18P56,
CTC-359D24.3, CTB-60E11.11, RP1-197J16.1, PLD4, RBBP8P1, AC013267.1, ARL2BPP6, SUMO2P13, RP11-478B9.3, ATP5F1AP4, TRBV14, LEUTX, RP11-128A6.3, RPL19P21, HSPD1P10, CERKL, CTD-2090I13.3, CYTL1, RP11-47F1.1, RP11-342L8.2, H2BW1, SNRPCP6, ZNF519P1, RP11-700F16.2, HNRNPDP1,
RPL17P40, ZNF711, RFX7, IL12RB2, SINHCAFP2, CALN1, ARF4P1, ANGPT1, KLHL6, ELOCP30, MTRNR2L10, PGBDF, RP11-83M16.1, USP17L7, SATB1, CLUHP4, VTI1BP1, RP11-534L6.3, MTAPP2, RP11-551G24.2, IFNL4, CT45A7, RP11-507D14.4, FLI1, RP11-69M1.3,
RP11-715J22.1, RP11-216P16.7, SEPTIN6, AC005300.5, C12orf42, LARP7P4, CH17-184J24.1, GOLGA2P3Y, DPPA2, DUX4L51, MTND5P15, GUSBP10, GAPDHP15, RP5-903E17.2, SNX6P1, RP3-401D24.1, RP11-432M8.18, RP11-777B9.1, AC000077.2, KIF4CP, LRRC70, RP11-2L13.1, RP3-382I10.2, MYB, CDC27P2,
RP11-244H3.4, TRAV12-1, RP11-366L18.1, ANKRD30BP1, CELF2, OR52B5P, RP11-160H12.3, RP11-1084J3.1, OR52H1, RP4-597J3.1, NPR3, ZNF521, MTND4LP26, RP11-212D19.4, PIK3CG, AC007064.29, MTND5P21, ZNF93, PPIL1P1, KLHL10, RPSAP47, RP11-190A12.7, CRIP1P3, SINHCAFP1, GPR141

Transcription factor: HSF5 (heat shock transcription factor 5)
